Gene list: increased circulating luteinizing hormone level
Species: Mus musculus (genes given as human orthologs)
Database: Harmonizome dataset MPO Gene-Phenotype Associations
Description: higher than the normal levels in the bloodstream of LH, the hormone that regulates steroid production by the interstitial cells of the testis and the ovary (Mammalian Phenotype Ontology, MP_0001751)
Link: http://www.informatics.jax.org/searches/Phat.cgi?id=MP:0001751
Set type: phenotype
Association: gene-phenotype associations from phenotyping studies of knockout mice
Measurement: association by various assays depending on phenotype

Genes (23):
ADRA1B AFP AR BGLAP CHST8 CYP19A1 DHH ESR1 ESR2 FOXO3 FSHB FSHR GABBR1 GDF9 GNRH1 KIT LHCGR MRC1 NOS1 NPC1 PCYT1B PTGS2 VDR
